Organism: Saccharomyces cerevisiae S288C
Source: Saccharomyces Genome Database phenotype annotations

Genes whose perturbation gives this phenotype (3):
- SEC8 (exocyst subunit SEC8): conditional, classical genetics, permissive temperature (23°C), delay in early Golgi inheritance PMID:15596717
- YPT11 (Rab family GTPase YPT11): null, classical genetics, bud-directed vectorial movements along the periphery of wt cells, measured by displacement of labele PMID:18595704
- CDC1 (putative lipid phosphatase CDC1): conditional, classical genetics, elevated temperature (33.5°C), Golgi inheritance defect, assayed by Sec7p-GFP, is due to an elevated Ca2+-dependent stress response PMID:18332110

Phenotype: Golgi distribution: abnormal
The localization and placement of the Golgi apparatus within a cell or between separating cells.
